Organism: Rattus norvegicus
Source: Rat Genome Database disease ontology annotations
Evidence codes: ISO sequence orthology

Genes annotated directly (9):
- Bicd2 (BICD cargo adaptor 2): ISO from ClinVar PMID:23664116
- Capn1 (calpain 1): ISO from ClinVar PMID:17576681
- Chchd10 (coiled-coil-helix-coiled-coil-helix domain containing 10): ISO from ClinVar PMID:25741868
- Dync1h1 (dynein cytoplasmic 1 heavy chain 1): ISO from ClinVar PMID:16565160
- Kcna1 (potassium voltage-gated channel subfamily A member 1): ISO from ClinVar PMID:26467025
- Kcnj11 (potassium inwardly-rectifying channel, subfamily J, member 11): ISO from ClinVar PMID:25741868
- Kif1a (kinesin family member 1A): ISO from ClinVar PMID:25741868
- Mfn2 (mitofusin 2): ISO from ClinVar PMID:15549395
- Mme (membrane metallo-endopeptidase): ISO from ClinVar PMID:25741868

Further genes annotated to more specific terms (3):
- Atp2a1 (ATPase sarcoplasmic/endoplasmic reticulum Ca2+ transporting 1)
- Myl1 (myosin, light chain 1)
- Prps1 (phosphoribosyl pyrophosphate synthetase 1)

Disease: atrophic muscular disease
A neuromuscular disease that is characterized by an abnormal reduction in the muscle volume and atrophy.
Identifier: DOID:913
Synonyms: atrophic muscular disorder; atrophic muscular disorders; disuse atrophies; disuse atrophy; spinobulbar atrophies; spinobulbar atrophy
Parent terms: is a muscle tissue disease
Child terms with annotated genes: Brody myopathy (1); congenital myopathy 14 (1); Charcot-Marie-Tooth disease X-linked recessive 5 (1)
